indirect flight muscle motor neuron MN4
Drosophila melanogaster, FlyBase phenotype annotations (phenotypic class, or the anatomical structure affected)

Genes whose perturbation gives this phenotype (1):
- hiw (highwire): hiw<EMS> (ectopic) PMID:10839352
